Organism: Homo sapiens
Source: ChEA3 tissue library, other lower GI
Content: genes co-expressed with the factor in samples of this tissue

Co-expressed genes (300):
UBA3, CNOT6, LANCL1, FBXO11, ZMYND11, PRKD3, ZNF146, TNKS2, FAM13B, MARCHF5, WDR26, TOP2B, C2CD5, ZBTB33, YTHDC2, MBTD1, BMI1, PPP3CB, PUM2, RB1, MAP3K7, FBXW2, PHF10, UBA5, CGGBP1,
TASOR, SPIN1, G3BP1, CCNJ, PRKAR1A, PAIP1, RPRD1A, ATF2, DPY19L3, SMARCA5, IPO7, GABPA, SYNCRIP, ATAD1, TRAPPC13, USO1, MYSM1, ZNF770, ZC3H7A, CPSF6, FKTN, RNF146, ZBTB1, CANX, SEPTIN2,
SOS1, CBFB, DDX3X, IPO8, SMARCAD1, SS18, PPP3R1, TMEM123, ZDHHC17, HP1BP3, KLHL9, TIA1, PDCD6IP, PAPOLA, BTBD1, DCAF17, IMPACT, TIGD7, POT1, FMR1, MSL2, SRP9, RNF139, TENT2, PPP4R3B,
SRSF1, RANBP6, TMED8, HS2ST1, ZBTB26, CCDC14, MEX3C, NEMP1, STT3B, CPNE3, QKI, MANEA, FRS2, UBXN7, DCLRE1A, DCUN1D4, SF3B1, MTX3, ADAM10, PJA2, SMAD4, ARMCX3, SLC25A36, BPNT2, DDX17,
ZFP62, ZNF655, FAM8A1, XPO1, UBQLN1, MARCHF7, ZXDB, SLC30A9, LEMD3, PURB, BCLAF1, RBM26, PTPN11, EPM2AIP1, GOPC, HNRNPU, ZFP28, GNPDA2, DESI2, ZNF354C, GXYLT1, KLHL12, PLEKHA8, SFPQ, PTAR1,
PCMTD2, CMTR2, FAM20B, POLR2B, PRDM10, ZNF24, ZKSCAN8, SACM1L, FHIP2A, MFN1, ZNF25, TMEM106B, TRAPPC6B, SLC25A40, AKAP11, ZNF300, ZNF12, RBM27, FAR1, RBBP9, RNF38, TMED10, GTF2A1, LATS1, ZBTB41,
ZNF117, PAN3, SLC71A1, NFYB, RMP64, ABCE1, DMTF1, ZBTB11, IQCB1, AFF4, SRSF6, HAUS6, NUP54, IREB2, INTS6L, OSBPL11, AGL, AGPS, FEM1C, INTS2, UBE2D3, TMED2, TMEM263, PRPF39, TRPC1,
ZNF41, SLC25A46, LTN1, FBXO3, SLC35A5, USPL1, UBA6, HNRNPK, ZC3H11A, CREBZF, RBM18, GSPT1, ZFAND5, RBAK, SPIN3, NEDD1, EFCAB7, FUBP1, SRSF10, TRMT1L, HECTD2, SLC71A2, XPO4, RABGGTB, SNX14,
G3BP2, FAM111A, RCOR3, NUDT21, TWF1, SMIM13, TTC14, RASA1, TMX3, DDX6, CDC50A, UBTD2, GRSF1, ASB7, SCYL2, MIS12, ORMDL1, VAMP7, UBE4A, FBXO28, ARL15, IPO11, CASD1, SOCS4, TBCEL,
GTF3C4, AP1G1, BNIP2, WDR36, SIRT1, POLI, HNRNPH2, CEP120, BRAF, PITPNB, CHIC1, TLK1, IGIP, SLC35B3, FAN1, VPS54, FBXO30, CPOX, PCMTD1, ELMOD2, SLC30A6, CD46, DIMT1, NPEPPS, NUFIP2,
MAPK8, EXOC5, ZBTB6, OXR1, WDR48, CMTM6, RCHY1, IFT80, ZNF17, GOLT1B, KDM1B, SP3, CDC23, MAP4K5, CAPN7, MOSPD2, LONRF1, ZNF107, HSPA13, LYSMD3, SPATA31H1, NR1D2, DDHD2, YES1, DCK,
CLK4, POLR2M, ZRANB2, THOC1, ATP2C1, AZIN1, OTUD4, HSPA4, DHX15, MFAP3, WDR75, CSDE1, NUP58, PRMT3, FBXL3, UBP1, DPY19L2P1, MIB1, GUF1, NUP50, RCBTB2, CCNC, POGLUT3, ZHX1, GPR180

Transcription factor: NFYA (nuclear transcription factor Y subunit alpha)
